# ossification involved in bone remodeling

Organism: Bos taurus
Source: Gene Ontology annotations
Aspect: biological process
Evidence codes: ISS sequence or structural similarity

The formation or growth of bone or of a bony substance, or the conversion of fibrous tissue or of cartilage into bone, involved in response to injury or other physical, physiological or environmental stress stimuli.

Genes annotated directly (1):
- PTN (pleiotrophin): involved in, ISS

Identifier: GO:0043932
Synonyms: ossification involved in bone remodelling
Parent terms: is a ossification; part of bone remodeling
